Relations of Homo sapiens CYP1A1 in MSigDB transcription factor motif sets, through Pathway Commons

CYP1A1 has its expression controlled by AHR [PMID 6749129, 9169082, 10426807, 11046109, 11064004, 11259609 and 109 more]; ESRRA; HNF4A; HSF1; MYOD1; TCF3.